microRNA set: CSRP3
Species: Homo sapiens
Database: miEAA, NPInter mature

microRNAs (23):
- hsa-miR-1236-3p
- hsa-miR-590-3p
- hsa-miR-1283
- hsa-miR-3143
- hsa-miR-3153
- hsa-miR-181d-5p
- hsa-miR-181a-3p
- hsa-miR-302a-3p
- hsa-miR-2115-3p
- hsa-miR-22-3p
- hsa-miR-29c-3p
- hsa-miR-181b-5p
- hsa-miR-2110
- hsa-miR-181c-3p
- hsa-miR-520d-3p
- hsa-miR-545-3p
- hsa-miR-548m
- hsa-miR-4262
- hsa-miR-877-3p
- hsa-miR-141-3p
- hsa-miR-3140-3p
- hsa-miR-524-3p
- hsa-miR-543
